microRNA set: CUGUUGU
Species: Gallus gallus
Database: miEAA, miRBase Seed family mature

microRNAs (1):
- gga-miR-1644
